Organism: Mus musculus
Source: Enrichr library MGI Mammalian Phenotype Level 4 2024
Set type: genes associated with a phenotype
Resource: http://www.informatics.jax.org/

Genes (42):
Camkmt, Fmc1, Lmna, Chchd4, Afg3l2, Gamt, Noa1, Tfam, Polg, Dnajc15, Ide, mt-Nd6, Ndufs4, Mrps12, Cisd1, Ptcd2, Immt, Thra, Tk2, Cox17, Tspo, Tgm2, Zfp106, Pink1, Lclat1,
Coq9, Wdr45, Kcna1, Dnm1l, mt-Co1, Cdk5rap1, Hspd1, Prdx5, Dguok, Ucp3, Mrps34, Pdss2, Sco2, Hacd2, Ndufaf2, Mtfr1, Pon3

Set: Abnormal Mitochondrial ATP Synthesis Coupled Electron Transport MP:0010956
